psychological distress
Homo sapiens, DisGeNET, all sources

UMLS: C0815107
Class: Mental or Behavioral Dysfunction

Score 0.1 to 0.3 (4):
BRCA1, KRT7, TAL1, SCLY

Score below 0.1, mostly text-mined (83):
BDNF, LTBP3, SLC6A4, CECR, COMT, GAD1, UBXN11, ARSD, CRP, HOXD13, IL6, MVD, COPE, MARCHF1, SCPEP1, NPSR1, ADRB2, KLK3, OPN1SW, CFB, BRCA2, C1R, CDKN2A, CHRNA3, CLU,
CP, CSTA, CYP1A1, ACE, SARDH, DPYD, DPYS, FANCB, FAP, CBLIF, GLI3, NR3C1, GSTM1, HAS1, HLA-DRB1, HP, HPX, IL10, MCL1, SMCP, NOS1, NPC1, PGD, ABCB1, PLXNA2,
RENBP, SAT1, SRL, TNF, TTN, NR1I2, SYNJ2, DDX18, WASF1, CRLF1, BAG3, MED12, WASF2, ALYREF, TES, ACAD8, DESI1, FLVCR1, MOCOS, ZC4H2, PDXP, PINK1, NBEAL1, TPH2, RBM45,
SLC35G1, COPD, HNF1A-AS1, MIR320A, MARCHF11, PSS, LOC102723407, RN7SL263P
